# pontocerebellar hypoplasia

Organism: Rattus norvegicus
Source: Alliance of Genome Resources disease annotations
Evidence codes: IEA electronic annotation

A neurodegenerative disease that is characterized by underdevelopment of the pons and cerebellum.

Associated genes (6):
- Ampd1 (adenosine monophosphate deaminase 1): implicated via orthology, IEA based on AMD1 (Sce)
- Ampd2 (adenosine monophosphate deaminase 2): implicated via orthology, IEA based on AMD1 (Sce)
- Ampd3 (adenosine monophosphate deaminase 3): implicated via orthology, IEA based on AMD1 (Sce)
- Clp1 (cleavage factor polyribonucleotide kinase subunit 1): implicated via orthology, IEA based on CLP1 (Sce)
- Prdm13 (PR/SET domain 13): implicated via orthology, IEA based on PRDM13 (Hsa)
- Tbc1d23 (TBC1 domain family, member 23): implicated via orthology, IEA based on tbc1d23 (Dre)

Further genes annotated to more specific terms (22):
Atad3a Cdc40 Chmp1a Coasy Exosc1 Exosc3 Exosc8 Exosc9 Minpp1 Pclo Ppil1 Rars2 Sepsecs Slc25a46 Toe1 Tsen15 Tsen2 Tsen34 Tsen54 Vps51 Vps53 Vrk1

Identifier: DOID:0060264
Synonyms: congenital pontocerebellar hypoplasia; PCH; PONTONEOCEREBELLAR HYPOPLASIA
Parent terms: is a neurodegenerative disease; is a cerebellar disease
Child terms with annotated genes: pontocerebellar hypoplasia type 3 (1); pontocerebellar hypoplasia type 4 (1); pontocerebellar hypoplasia type 5 (1); pontocerebellar hypoplasia type 6 (1); pontocerebellar hypoplasia type 7 (1); pontocerebellar hypoplasia type 8 (1); pontocerebellar hypoplasia type 9 (1); pontocerebellar hypoplasia type 10 (1); neonatal lethal pontocerebellar hypoplasia, hypotonia, and respiratory insufficiency syndrome (1); pontocerebellar hypoplasia type 1 (6); pontocerebellar hypoplasia type 11 (1); pontocerebellar hypoplasia type 14 (1); pontocerebellar hypoplasia type 15 (1); pontocerebellar hypoplasia type 12 (1); pontocerebellar hypoplasia type 2 (6); pontocerebellar hypoplasia type 13 (1); pontocerebellar hypoplasia type 16 (1)
